MP:0000787 abnormal telencephalon morphology
Mus musculus, Enrichr library MGI Mammalian Phenotype 2017

Set type: genes associated with a phenotype

Genes (36):
- Adgra2 (adhesion G protein-coupled receptor A2)
- Apaf1 (apoptotic peptidase activating factor 1)
- App (amyloid beta precursor protein)
- Arl6 (ADP-ribosylation factor-like 6)
- Arx (aristaless related homeobox)
- Casp9 (caspase 9)
- Chd7 (chromodomain helicase DNA binding protein 7)
- Dkk1 (dickkopf WNT signaling pathway inhibitor 1)
- Dmrta2 (doublesex and mab-3 related transcription factor like family A2)
- Foxg1 (forkhead box G1)
- Fzd3 (frizzled class receptor 3)
- Gsx2 (GS homeobox 2)
- Hesx1 (homeobox gene expressed in ES cells)
- Hspg2 (perlecan (heparan sulfate proteoglycan 2))
- Htt (huntingtin)
- Hydin (HYDIN, axonemal central pair apparatus protein)
- Id4 (inhibitor of DNA binding 4)
- Ift172 (intraflagellar transport 172)
- Ift88 (intraflagellar transport 88)
- Klf7 (Kruppel-like transcription factor 7 (ubiquitous))
- Lhx2 (LIM homeobox protein 2)
- Lrp2 (low density lipoprotein receptor-related protein 2)
- Lrp6 (low density lipoprotein receptor-related protein 6)
- Mapk8ip3 (mitogen-activated protein kinase 8 interacting protein 3)
- Psap (prosaposin)
- Ncor2 (nuclear receptor co-repressor 2)
- Ndst1 (N-deacetylase/N-sulfotransferase (heparan glucosaminyl) 1)
- Pax6 (paired box 6)
- Pcdh10 (protocadherin 10)
- Pgap1 (post-GPI attachment to proteins 1)
- Rfx4 (regulatory factor X, 4 (influences HLA class II expression))
- S1pr1 (sphingosine-1-phosphate receptor 1)
- Slc1a2 (solute carrier family 1 (glial high affinity glutamate transporter), member 2)
- Smarcc1 (SWI/SNF related BAF chromatin remodeling complex subunit C1)
- Tubb2b (tubulin, beta 2B class IIB)
- Zfp423 (zinc finger protein 423)
